# atrial fibrillation, familial, 12

Organism: Homo sapiens
Source: GenCC gene-disease validity submissions

Genes (1):
- ABCC9 (ATP binding cassette subfamily C member 9): limited (unknown, Labcorp Genetics (formerly Invitae)) PMID:17245405

Identifier: MONDO:0013545
